microRNA set: actin-mediated cell contraction (GO:0070252)
Species: Mus musculus
Database: miEAA, GO Annotations indirect mature

microRNAs (6):
- mmu-miR-124-3p
- mmu-miR-1903
- mmu-miR-207
- mmu-miR-340-5p
- mmu-miR-362-5p
- mmu-miR-7b-5p
